GO term: proteolysis
Species: Arabidopsis thaliana
Database: Gene Ontology annotations
Description: The hydrolysis of proteins into smaller polypeptides and/or amino acids by cleavage of their peptide bonds.
Identifier: GO:0006508
Synonyms: peptidolysis
Parent terms: is a protein metabolic process
Child terms with annotated genes: protein processing (34); membrane protein proteolysis (10); self proteolysis (1)
Aspect: biological process
Evidence codes: IBA biological aspect of ancestor; IDA direct assay; IEA electronic annotation; IMP mutant phenotype; ISS sequence or structural similarity; TAS traceable author statement

Genes annotated directly (8):
- AT1G65240 (Eukaryotic aspartyl protease family protein): involved in, IDA PMID:27872247; IEA
- CASP3 (Uncharacterized protein family (UPF0497)): involved in, ISS
- AT5G36260 (Eukaryotic aspartyl protease family protein): involved in, IDA PMID:27872247; IEA
- AT4G20310 (Peptidase M50 family protein): involved in, IDA PMID:20876872; IEA
- AMP1 (Peptidase M28 family protein): involved in, IMP PMID:21434423
- SBTI1.1 (subtilase family protein): involved in, IDA PMID:18643977; IEA; IBA
- AT2G47390 (Prolyl oligopeptidase family protein): involved in, IDA PMID:32663165; IEA
- clpP (ATP-dependent Clp protease proteolytic subunit): acts upstream of or within, TAS PMID:9951729 | involved in, IEA

Genes annotated directly: involved in, IEA (331):
AARE, AIR3, ALE1, ALP, ALPHA-VPE, ARA12, ARASP, ASPG1, AT1G01300, AT1G02300, AT1G02305, AT1G03220, AT1G03230, AT1G03720, AT1G05140, AT1G05840, AT1G06260, AT1G08210, AT1G08750, AT1G09130, AT1G09730, AT1G09750, AT1G20150, AT1G20380, AT1G23440,
AT1G23465, AT1G24140, AT1G25510, AT1G29080, AT1G29090, AT1G29110, AT1G29960, AT1G30600, AT1G31450, AT1G32950, AT1G32970, AT1G32980, AT1G37020, AT1G44130, AT1G49050, AT1G50380, AT1G51980, AT1G53530, AT1G54680, AT1G56180, AT1G56700, AT1G59970, AT1G63770, AT1G64830, AT1G66180,
AT1G66210, AT1G66220, AT1G67420, AT1G67690, AT1G68660, AT1G69020, AT1G76140, AT1G77480, AT1G79720, AT2G05920, AT2G07200, AT2G07240, AT2G17760, AT2G21430, AT2G21960, AT2G22960, AT2G24280, AT2G27420, AT2G28010, AT2G28030, AT2G28040, AT2G34080, AT2G35615, AT2G36670, AT2G39710,
AT2G39850, AT2G42980, AT2G45040, AT3G02740, AT3G08980, AT3G14067, AT3G14240, AT3G19390, AT3G19400, AT3G20015, AT3G27110, AT3G28680, AT3G42550, AT3G43960, AT3G45310, AT3G46840, AT3G46850, AT3G48480, AT3G49340, AT3G50050, AT3G51330, AT3G51340, AT3G51350, AT3G51360, AT3G52500,
AT3G54400, AT3G54940, AT3G56540, AT3G57680, AT3G59080, AT3G61540, AT3G61820, AT4G01610, AT4G01870, AT4G08430, AT4G10510, AT4G10520, AT4G10530, AT4G10540, AT4G10550, AT4G11310, AT4G11320, AT4G15040, AT4G16190, AT4G16563, AT4G16640, AT4G17740, AT4G20430, AT4G21323, AT4G21630,
AT4G21640, AT4G21650, AT4G23520, AT4G30020, AT4G30030, AT4G30040, AT4G33490, AT4G33620, AT4G35880, AT4G36190, AT4G36195, AT5G03620, AT5G05050, AT5G07030, AT5G10080, AT5G10540, AT5G10760, AT5G10770, AT5G11940, AT5G13520, AT5G17080, AT5G17140, AT5G19100, AT5G19110, AT5G19120,
AT5G20660, AT5G22850, AT5G22860, AT5G22960, AT5G27290, AT5G28235, AT5G28550, AT5G36210, AT5G37540, AT5G42620, AT5G43100, AT5G44530, AT5G45120, AT5G45570, AT5G45640, AT5G45650, AT5G46390, AT5G48430, AT5G51540, AT5G51740, AT5G56730, AT5G58810, AT5G58820, AT5G58830, AT5G58840,
AT5G59100, AT5G59130, AT5G59190, AT5G60190, AT5G65620, AT5G65760, AT5G66960, AT5G67090, ATSBT5.2, ATSTE24, BETA-VPE, BRS1, CDR1, CEP1, CEP2, CEP3, CLP2, CLPP3, CLPP4, CLPP5, CLPP6, CLPR1, CLPR4, CP1, DEG10,
DEG11, DEG12, DEG13, DEG2, DEG3, DEG4, DEG7, DEG8, DEG9, DEK1, DELTA-VPE, EDA2, EGY1, EGY2, ESD4, ESP, ftsh10, FTSH12, ftsh3, GAMMA-VPE, KOM, LON1, LON2, LON3, LON4,
MAP1A, MAP1B, MAP1C, MAP1D, MAP2A, MAP2B, MMP, MPPalpha, MPPBETA, NANA, NCLPP7, OTS2, PCS1, PIP, PLSP1, Plsp2A, PREP1, PREP2, PTM, RBL1, RBL2, RBL3, RBL4, RBL5, RBL6,
RBL7, RD19, RD21A, RD21B, RPN12a, RPN12b, S1P, SAG12, SBT1.3, SBT3.12, SBT3.3, SBT3.5, SBT4.12, SBT4.13, SBT5.4, scpl1, scpl10, SCPL11, SCPL12, SCPL13, scpl14, SCPL15, scpl16, scpl17, scpl18,
SCPL19, scpl2, scpl20, scpl21, scpl22, scpl23, scpl25, scpl26, SCPL27, scpl28, scpl29, scpl3, scpl30, scpl31, SCPL32, scpl33, SCPL34, scpl35, scpl36, scpl37, scpl38, scpl39, scpl4, scpl40, scpl41,
scpl42, SCPL43, scpl44, SCPL45, scpl46, scpl47, scpl48, SCPL49, scpl5, scpl50, SCPL51, scpl6, SCPL7, SCPL9, SDD1, SLP2, SLP3, SNG1, SOL1, SPPA, TPP, TPP2, ULP1A, ULP1B, ULP1D,
UNE17, WAV2, XBCP3, XCP1, XCP2, XSP1

Genes annotated directly: involved in, IBA (8):
- AT1G09300 (Metallopeptidase M24 family protein)
- AT3G02450 (cell division protein ftsH)
- MC1 (metacaspase 1)
- MC2 (metacaspase 2)
- MC3 (metacaspase 3)
- MC6 (metacaspase 6)
- MC7 (metacaspase 7)
- MC8 (metacaspase 8)

Genes annotated directly: involved in, IEA; IBA (35):
APA1, APM1, AT1G06900, AT1G62290, AT1G69100, AT2G41790, AT3G57470, AT4G04460, AT4G22050, AT4G30910, AT5G04710, AT5G24260, AT5G60160, DDI1, DEG1, DEG14, DEG5, EMB2083, emb2458, EMB3144, FTSH1, FTSH11, ftsh4, FTSH6, ftsh7,
FTSH8, ftsh9, FtsHi1, LAP1, LAP2, MC4, MC5, MC9, VAR1, VAR2

Further genes annotated to more specific terms (24):
- SPPL5 (SIGNAL PEPTIDE PEPTIDASE-LIKE 5)
- AT2G42700 (vesicle docking protein)
- AT2G44140 (Peptidase family C54 protein)
- AT2G31440 (gamma-secretase subunit APH1-like protein)
- PSD2 (phosphatidylserine decarboxylase 2)
- AT3G59950 (Peptidase family C54 protein)
- SPPL2 (SIGNAL PEPTIDE PEPTIDASE-LIKE 2)
- RBL12 (RHOMBOID-like protein 12)
- NTL8 (NTM1-like 8)
- PS1
- SPPL4 (SIGNAL PEPTIDE PEPTIDASE-LIKE 4)
- AT3G52640 (Zn-dependent exopeptidases superfamily protein)
- SPP
- AT3G03420 (Ku70-binding family protein)
- SPPL1 (SIGNAL PEPTIDE PEPTIDASE-LIKE 1)
- PS2
- PSD1 (phosphatidylserine decarboxylase 1)
- AT5G24350 (neuroblastoma-amplified sequence protein)
- FACE2 (farnesylated protein-converting enzyme 2)
- DEG15 (protease-like protein)
- AT1G74140 (Rhomboid-related intramembrane serine protease family protein)
- SPPL3 (SIGNAL PEPTIDE PEPTIDASE-LIKE 3)
- AT1G74130 (Rhomboid-related intramembrane serine protease family protein)
- PSD3 (phosphatidylserine decarboxylase 3)
